U2AF1L4
Homo sapiens, Enrichr library Enrichr Submissions TF-Gene Coocurrence

Set type: genes that most often occur with a transcription factor in gene lists submitted by users
Resource: http://amp.pharm.mssm.edu/Enrichr

Genes (299):
AARS1 ABCB1 ABLIM1 ACTB ACTG1 ADM AHNAK AKT1S1 ALDOA ALKBH6 ALYREF ANXA2 ANXA6 AP1G2 ARHGEF2 ASNS ASS1 ATF3 ATP5F1D ATP5MC1 ATP6V0B AURKB BANF1 BAX BEX2
BHLHE40 BIN1 BTG1 C12orf57 CACNA1A CADPS2 CARS1 CCNL1 CCNL2 CD55 CDK10 CDKN1A CEBPB CEBPG CELSR1 CHAC1 CHD6 CHMP2A CIRBP COLEC11 COPE CORO1A COX4I1 COX6B1 CPNE1
CRIP2 CSRNP1 CSTB CTDSP2 CUTA CYFIP2 DBP DDIT3 DDIT4 DDOST DDR2 DDX39A DGKA DHRS3 DNPEP DPP7 DPYSL2 DUSP1 DUSP5 DUSP6 ECH1 EDF1 EEF1D EGR1 EIF1
EIF4A2 EIF5A EMP3 ENO1 ENO2 EPRS1 ETV5 FADS1 FANCA FASTK FEM1C FGFR1 FIS1 FKBP2 FLNB FOS FOSB FOSL2 FTH1 FXYD5 FYN GABARAPL1 GADD45A GADD45B GAPDH
GARS1 GDF15 GNAS GNB2 GPCPD1 GPI GPX4 GRINA GTPBP2 H1-0 H1-2 HCFC1R1 HERPUD1 HHAT HNRNPA1 HNRNPA2B1 HNRNPH1 HNRNPL HOOK1 HOOK2 HRAS HSPA5 HSPA8 HSPB1 HSPH1
HYAL1 HYOU1 ID1 ID2 ID3 IER2 IER3 IFIT3 IFITM1 IFITM2 IFRD1 IRF1 IRF3 IRF7 ISCU ISG15 ISG20 ITM2C JUN JUNB JUND KLF2 KLF4 KLF6 LDHA
LENG8 LGALS1 LGALSL LMNA LRIG1 LSM4 LY6E MAFF MALAT1 MELTF MIB2 MIF MLF2 MRPL41 MRPL54 MRPS12 MRPS7 MRTFA MT2A MXI1 MYL6 NAA38 NAMPT NAPSA NCOA3
NDRG1 NDUFA13 NDUFA3 NDUFB10 NDUFS7 NEURL1 NFKBIZ NIBAN1 NLRP6 NPPC NR5A1 NUPR1 PCK2 PDPK1 PER1 PGK1 PHGDH PIGQ PITRM1 PKM PKN1 PLD3 PLEC POLR1B POLR1G
POLR2D POLR2I POPDC1 PPDPF PPP1R15A PRDX5 PRG2 PRKCSH PRNP PSAT1 PSENEN PSMA7 PSMB3 PSMC4 PTP4A3 PXDN RAB24 RAB34 RAB3A RASGRP2 RBCK1 RCC2 RGS2 RHOT2 RNPS1
RPL18 RPL36 RPL8 RPS14 RPS2 RPS24 RPS29 RPS5 RPS9 S100A10 S100A13 SARS1 SAT1 SELENOM SERPINB8 SESN2 SGK1 SGK3 SH3BGRL3 SH3GLB2 SHMT2 SLC1A5 SLC29A1 SLC2A1 SLC2A3
SLC3A2 SLC75A1 SLC7A5 SMIM29 SMOX SNRNP70 SNRPA1 SNRPB SNRPD2 SOAT2 SOCS2 SQSTM1 SRM SRSF2 SRSF7 SULF2 SYTL1 TARDBP TLE5 TM7SF2 TMEM147 TNFRSF12A TNS1 TPI1 TPM1
TRAF3 TRIB1 TRIB3 TSC22D3 TUBA4A TUBB2A TXNIP U2AF1 UBC UBTF UBXN11 UCP2 UPP1 UQCR10 VEGFA VSIG2 WARS1 WBP2 YPEL3 YPEL5 ZFAND2A ZFP36 ZFP36L1 ZMYND8
